PD135175
Homo sapiens, Probes & Drugs

Targets (6):
- FGFR4 (fibroblast growth factor receptor 4): covalent; biochemical pActivity 6.28
- FGFR2 (fibroblast growth factor receptor 2): covalent; biochemical pActivity 7.47
- FGFR3 (fibroblast growth factor receptor 3): covalent; biochemical pActivity 6.57
- KDR (kinase insert domain receptor): covalent; biochemical pActivity 5.99
- SRC (SRC proto-oncogene, non-receptor tyrosine kinase): covalent
- FGFR1 (fibroblast growth factor receptor 1): covalent; biochemical pActivity 7.42
